# respiratory chain complex

Organism: Gallus gallus
Source: Gene Ontology annotations
Aspect: cellular component
Evidence codes: IBA biological aspect of ancestor; IEA electronic annotation

Any protein complex that is part of a respiratory chain.

Genes annotated directly (2):
- STMP1 (short transmembrane mitochondrial protein 1): part of, IBA
- UQCRHL (ubiquinol-cytochrome c reductase hinge protein like): part of, IEA

Further genes annotated to more specific terms (89):
A0A1L1RQ94, A0A3Q3AUQ1, A0A8V0YFA0, ATP5B, ATP5C1, ATP5D, ATP5E, ATP5F1AW, ATP5F1AZ, ATP5G1, ATP5G2, ATP5G3, ATP5H, ATP5I, ATP5J, ATP5J2, ATP5L, ATP5O, ATP5PB, COX1, COX4I1, COX5A, COX5B, COX6A1, COX6C,
COX7A2, COX7A2L, COX7B, COX7C, COX8A, CYTB, LOC121108888, MT-ATP6, MT-CO1, MT-CO2, MT-CO3, MT-CYB, MT-ND1, MT-ND2, MT-ND3, MT-ND4, MT-ND4L, MT-ND5, MT-ND6, MTNAP1, ND2, ND5, NDUFA10, NDUFA11, NDUFA12,
NDUFA13, NDUFA2, NDUFA4, NDUFA5, NDUFA6, NDUFA8, NDUFA9, NDUFAB1, NDUFAF2, NDUFB10, NDUFB11, NDUFB2, NDUFB3, NDUFB4, NDUFB5, NDUFB6, NDUFB8, NDUFB9, NDUFS1, NDUFS2, NDUFS3, NDUFS4, NDUFS6, NDUFS7, NDUFS8,
NDUFV1, NDUFV2, NDUFV3, SDHA, SDHB, SDHC, SDHD, UQCR10, UQCR11, UQCRB, UQCRC1, UQCRC2, UQCRFS1, UQCRQ

Identifier: GO:0098803
Synonyms: respirasome
Parent terms: is a protein-containing complex
Child terms with annotated genes: proton-transporting ATP synthase complex (18); respiratory chain complex I (39); respiratory chain complex II (succinate dehydrogenase) (4); respiratory chain complex III (9); respiratory chain complex IV (19)
